Organism: Homo sapiens
Source: DIANA-TarBase v9

Targets supported by HITS-CLIP (861):
SPRY1, C1GALT1, C6orf62, PTPRZ1, GTF2H3, RNF180, TMEM107, RTCA, ANKRD50, WBP11, GDA, SKP1, USP25, CNTN1, IFT54, ATF5, ARID4B, CLU, DYNLL1, NLE1, SPRYD4, C15orf61, SPAG5, SECISBP2, MAN1A2,
HERC2, EIF4G3, CIPC, LARS1, TMEM59, NR3C1, MB21D2, TMEM97, BIRC3, MAP2, LCN2, CDC45, PIK3R1, ASXL1, PPP1R12A, TMEM164, ZNHIT6, HNRNPH3, NDUFB11, UHMK1, ATP8B1, ATRX, ZFYVE9, DNM3, DVL3,
H4C4, ATPAF1, LTN1, BECN1, ANO10, LZTS2, JUND, RNF149, TMEM267, JARID2, SLC5A3, DRG2, CDC42BPA, RANBP6, CA8, FKBP3, KIF4B, TIAM1, CYTH1, DNAJC11, TSC22D3, MARK3, ZNF644, GCNT2, FGD4,
SFMBT1, RUNX1T1, TPR, ELFN1, TBC1D32, PCNP, TMF1, BANF1, PTPN12, SURF1, RECQL5, NFATC3, BCLAF1, UBA6, TRIM24, PDSS1, FAR1, ANKRD1, GNPNAT1, ADCY3, GMPPB, UTRN, PUM3, CEP152, CNNM1,
BNIP2, SLC9A1, TSGA10, MCFD2, URB1, PHGDH, GRHL2, MAP3K2, GFPT1, SBNO1, LSM11, ARL15, POU2F1, KLHL2, SUPT6H, KAT7, FOXA1, SLC25A43, PDIK1L, ZHX1, POM121, ZBTB18, AK6, KCNH8, TANC2,
KLHL15, GTF3C2, RBMS3, GABRA3, SPPL2B, SORBS3, ENSG00000283782, DUSP16, GLI3, DHX57, BBS7, HIPK3, NDRG1, TBCE, NCAPG, LRATD2, KCNB2, IK, PPFIA1, BICRAL, PTPRJ, CENPI, ENSG00000260371, RPAP3, SERPINB1,
MEGF9, PSMA2, ABCB1, FRS2, SORBS2, RPL3L, DYSF, LIG3, KMT5B, XPO7, CTPS2, CADM2, ELF2, DTL, PRMT3, CPAP, CIAO1, PLSCR1, DSCAM, RRAGC, AACS, ATF2, SPTAN1, PAPOLA, RAPGEF5,
ARID1B, SH3D19, ITGB8, INTS7, IFT57, NRBF2, PGRMC2, ARMCX3, PPM1E, TRAPPC14, TMEM263, SEPHS1, TMEM131, DDX18, BTAF1, MATR3, SYNJ2, SNAI2, METTL9, NOTCH2NLC, LRRC40, SUCO, SYF2, ACOT13, SUOX,
LONP2, LAPTM4A, NPTXR, RAD50, HMBOX1, SYDE2, BET1, SLC31A1, UBE2M, STX6, CCDC34, TTF1, GAS2L3, NUP214, GMPS, H2AC14, SBF2, RNF19A, TRIB2, FBXO25, UBXN7, GMEB1, FAM13B, PRR19, SMC4,
CIAO2A, NTRK3, PINK1, COG5, ANKRD6, IREB2, MPHOSPH10, RAB11B, SLC38A12, SPG11, GLMN, PLEKHH1, HLTF, CHCHD7, LIMCH1, RECQL, ABCC8, SLF2, BPNT1, BIRC5, PDLIM5, HNF1B, PDGFA, KIAA0232, HNRNPK,
FLRT2, FBXL4, ZNRF1, REST, ANK3, NARS2, PYGO2, HMCN1, RNF2, NFIA, USP9X, KIF2A, OGA, PLEKHM3, PTBP2, DR1, EHBP1, SHOC2, CENPC, POLD2, CUL2, ANKFY1, HECW1, RNF19B, UPF3B,
ITCH, PPP1R12B, DMXL1, RAB28, PTPDC1, TMEM245, GTF2I, DKK1, DIAPH3, ENSG00000261147, RNF41, CPS1, MMGT1, CENPN, FNDC3B, SYT6, BORA, EPB41L2, NPLOC4, GPATCH2L, MGLL, STC1, MMRN1, PHAX, CPSF2,
ZNF3, PPM1D, HPS3, NCAM2, PWWP2A, GPX7, UBA7, ARHGAP11A-SCG5, WDR41, CCDC50, ZMPSTE24, UGGT1, KNTC1, B3GALT1, INPP5F, ROCK2, GALNT17, USP31, NUP160, SEPTIN4, PPP1R7, B4GALT6, MYPN, SEC63, ACTR3,
KAT2B, ENSG00000288894, RTN4RL1, ARMCX2, CXXC4, PTGR3, TET2, FRYL, CCNL2, PANK3, PIK3CB, PPP1R18, WAPL, MTA2, LNPEP, SATB1, MAPK8IP3, TDG, DLX5, TTR, PRRC2B, IFT25, DIP2A, INO80D, RBM47,
ADNP, MEIS1, DMD, TMEM11, PJA2, TP53I13, KIF1A, AP3M1, SERBP1, SLC9B2, BCL7A, KIDINS220, POLR3K, ATM, SLC44A1, IVNS1ABP, NSF, GOLIM4, TADA2B, CHMP4A, FSTL1, MCM5, LRRN3, RNF139, GLE1,
SLC39A6, KIF3C, ATP6AP2, ENSG00000256646, IDE, FBXO3, TSHZ1, CEP112, ANTXR2, DCUN1D1, NEDD4L, RNF34, IKBIP, MMADHC, UBE2K, E2F7, ECPAS, APPBP2, XPO4, WLS, TOP1MT, SCAF4, SLC26A2, RPL19, MARS1,
ATL2, CORO2B, LYPD6, PRRX1, MMS19, ATP10D, MLLT3, THSD7A, CDH1, NDC1, ASCC3, ATP6V1G2-DDX39B, ZSWIM6, BAG2, TCTN3, SRSF8, GATAD2B, TENT4B, FOXP4, DNTTIP2, ASS1, ENSG00000288637, RPS3A, KXD1, TBC1D9,
SMAD3, PCF11, COX11, PRDX2, PRMT1, IP6K1, ZNF184, TENM4, GLUD2, MYO7A, GLB1, PARP4, EPS15L1, FBXW8, CASQ2, PITPNM2, SMAP1, DLGAP4, DHX15, RHOG, CDC50A, NRDC, ENSG00000259900, DLGAP5, AAK1,
NUCB2, EIF5B, PPWD1, POLE2, NEK6, ARHGAP11B, TLK1, SYNJ2BP-COX16, PAPSS1, PTP4A1, XIRP1, GRAMD2B, HSPA4, ZC3H15, CCAR1, CPT1A, PRXL2A, FSCN1, PRRG1, TANGO6, H2AC7, ATXN7, ENSG00000267318, UBAP2, DERPC,
MBNL1, SGMS2, LRRN1, SNRNP200, CCDC117, TGM2, FBXO46, PHPT1, CORO2A, HSD17B12, CPEB4, CTNNAL1, ADGRA3, LENG8, AFDN, ZC3H11A, PRP4K, OPA1, MTREX, TTC12, NHERF2, TLCD4, NR2C2AP, DOP1B, PSAP,
UTP25, PIEZO2, BAP1, ELP2, FGFR1, CPNE3, OGT, HACE1, CCDC170, ARIH1, PLEKHG3, VPS39, ERGIC2, CNTROB, TBCEL, PPARGC1B, DEPDC1B, DECR1, MBD5, DHDDS, CASTOR2, SSH3, SMURF1, GCOM1, PRPF38B,
SESTD1, KIF20B, SOX4, GMPR, AKAP6, BACE2, CEP128, SOX9, RFX7, ANKH, DENND2B, CHKA, ACO2, ASAP1, SBDS, MMP16, TMEM135, MPHOSPH9, ZMAT4, MAN2A1, P3H2, DIP2B, KIT, SSB, PTN,
ECT2, PSMD1, PRDM1, PRR14L, CHL1, PHIP, HCFC2, ECE1, SLC30A1, TRRAP, DDX50, EEIG2, ZBTB11, IGF1R, TUBGCP5, PPP2R5E, RBM41, KIF5B, MAGED1, ESYT1, FUS, MYZAP, LRP6, TRIM44, DDX60L,
LRCH1, WASF1, FDFT1, EIF2A, MYH14, KAT14, PHF3, ZNF585B, MBD6, SRPK1, TAOK3, DCAF12, ERP44, PSEN1, CHTF8, LRRC58, GSKIP, SNX25, LUM, MED7, TIAL1, PBX3, TMEM144, SCAMP5, LAMB3,
SMC6, CREB1, FZD6, NET1, POLA1, EFEMP1, BCL9, MGAT3, FBN1, RBM3, WWTR1, TTLL5, NCOA2, ZSCAN29, PSMC6, SLIRP, WDR20, VANGL1, DDHD1, AP2B1, IDH2, NUP107, FMC1-LUC7L2, SFXN4, GNL1,
TSC22D2, TOP2A, TRPM7, GSPT1, NBEAL1, UBR1, RPS19, TTPAL, WDR35, ENSG00000289720, ZFYVE26, SEC11A, ENSG00000285827, COG8, ARPC2, MED14, DCAF7, UFL1, RTF1, RPL36, GPANK1, CEP350, TXNDC15, BRIX1, PPP2R2A,
SH3GLB1, THOC2, XIRP2, SENP5, XRN2, ABCC4, RNF220, LAMB1, SUCLG1, HNRNPDL, HSPD1, TBC1D23, WEE1, CDC27, SKA2, CNOT9, ADGRL3, HAT1, NCKIPSD, CCSER2, SLC25A46, FBXO42, FAM149B1, STAMBP, GON4L,
FOXP1, ARHGAP11A, GPR27, PGBD2, ADSS2, ATP2C1, MCTP2, NFS1, TMEM87A, CMSS1, NDFIP2, SNX11, STX7, ARRDC3, AGPAT1, OSGIN2, GNPDA1, PSMD10, ENSG00000256500, TSPAN7, TAF9B, DHX35, RAD51AP1, TMEM168, WRNIP1,
TAX1BP1, SKP2, NBAS, MCM3, PDCD6IP, PPIL1, NAV1, VPS9D1, TUBA1A, TMEM214, POGZ, YLPM1, USP12, C1orf122, GSTM3, MICAL2, LRRC1, KIFAP3, MLLT10, ARMC10, THBS1, RRM1, AMPD2, MIGA1, UBE2D3,
SIN3A, MBTD1, FAM168A, LTA4H, ZMYM3, CUL5, ZDHHC7, PHC3, RBBP9, PDE3A, MAPT, PAIP2, ZNF770, NF1, PUF60, MYL12A, HMGN4, ATP2B2, FYN, MRPS30, DZIP3, SPATS2L, UGCG, BLZF1, ELOVL6,
TMEM127, ATAD5, APAF1, SCGN, GNA13, RICTOR, SPTSSB, GLCE, STK4, NME2, MYL5, KIF14, PLAU, CAV1, PTBP3, TCEA1, TBC1D20, LOXL2, PEG10, UBLCP1, TCP11L1, CCT6A, RARA, TMEM101, BCL10,
ITPR2, AHCY, CCDC88A, C22orf39, DENND4A, KLHL7, ZNF148, HPS5, ENSG00000284946, EXOC5, E2F8, MAGI2, GPR139, SLC2A4RG, C6orf132, MAP3K8, WASF2, BUB1, YPEL5, MSH6, CHGB, RBM23, RPS6KC1, ACTL6A, UBE2G1,
ASAP2, PSME4, ROR1, ARID3B, ACTR2, GRN, PURB, NCKAP1, C7orf25, SAV1, KDM3A, PTPRN, CSE1L, NCOA3, RIC8B, CDS2, CLK2, KDM5B, PLK2, CTSC, USP15, EVPL, ANKHD1, TAOK1, MED1,
CCN2, ATP7A, KDM2A, HIP1, EDEM3, NRXN1, VCPIP1, TMEM143, KRIT1, NLN, SLC25A4, TAF1L, ASF1A, KLHL29, AP1AR, ENSG00000286239, DEK, CLIP1, AUH, CSRP2, DERA, CHD7, CD47, PTEN, DNAJB9,
CUL4B, SPRTN, LARP4B, ITFG1, INTS6, ROBO1, TUG1, GART, ITGA1, COP1, UBE2E1

Targets supported by HITS-CLIP, PAR-CLIP (412):
ABCA1, ACIN1, AFF4, AGO2, AHI1, AHSA1, AKAP9, ALMS1, AMD1, AMOTL2, ANKHD1-EIF4EBP3, ANKRD40, AP1G1, ARF6, ARFGEF1, ARHGAP29, ARID2, ARID4A, ARPP19, ASH1L, ATAD2, ATG5, ATIC, ATP1A1, ATP1B1,
ATP2B1, ATP5F1A, ATP6V1G1, ATXN1L, B4GALT5, BAG5, BAZ2A, BBX, BHLHE40, BICDL1, BLTP2, BPTF, BRPF3, CALM1, CALM3, CAMSAP1, CAMSAP2, CANX, CAP1, CAPN2, CAPZA1, CBX2, CCDC59, CCNT1, CCT2,
CDK12, CDK17, CDK5RAP2, CELF1, CEMIP2, CENPF, CEP250, CEP55, CEP97, CHD6, CHD8, CHD9, CHEK1, CIRBP, CIT, CKAP5, CLIC4, CLTC, CMTR1, CNOT1, CNOT6, COL1A1, COPA, COPB2, COPS2,
COX16, CPD, CPEB3, CPSF3, CRYBG3, CTTNBP2NL, DAPK1, DARS2, DDAH1, DDX10, DDX21, DDX39B, DDX5, DDX6, DHX8, DIAPH1, DLG3, DLG5, DNAJA1, DOCK5, DSP, DST, DYRK1A, E2F5, EEF2,
EI24, EIF1, EIF3M, EIF4A2, EIF4G1, EIF4G2, ELF1, ELK3, EML4, ENC1, ENSG00000254692, ENSG00000282988, EP300, EP400, EPAS1, ERC1, ESRP1, ETNK1, EXOSC10, FAM120A, FASN, FASTKD5, FAT1, FBXO28, FBXW7,
FKBP4, FLNA, FLNB, FNBP1L, FOSL1, FOXJ3, FOXM1, FOXN2, FOXN3, FOXO3, G3BP1, GALNT2, GAN, GAS7, GDAP2, GIGYF1, GIGYF2, GLO1, GNAS, GNB1, GNPTAB, GOLGA5, GOLGB1, GPBP1, GSK3B,
GSN, H2AC17, HECTD1, HELZ, HIF1A, HIPK2, HIRA, HIVEP1, HIVEP2, HK1, HMG20A, HNRNPM, HSD17B11, HSP90AB1, HSP90B1, HSPA8, HSPH1, HUWE1, IGBP1, IMMT, INO80C, IPMK, IPO5, IPO7, IQGAP1,
IQGAP3, ITGA6, ITPR3, ITSN1, KDM3B, KDM6B, KHSRP, KIF2C, KIF3B, KIF4A, KITLG, KLC1, KLF2, KMT2A, KMT2B, KMT2C, KRT8, KTN1, L2HGDH, LAP3, LARP1, LCOR, LIN7C, LOC128125822, LUC7L2,
MACF1, MAP1B, MAP3K1, MAP4, MAPK14, MAPK6, MATN2, MBD2, MDH1, MDM2, MDN1, MED13L, MFN1, MIER3, MKLN1, MPRIP, MRPL3, MT-ND5, MTF2, MTHFD2, MYBL1, MYC, MYH9, MYL12B, MYO18A,
MYOF, NAA15, NASP, NCBP3, NCOR1, NCOR2, NDE1, NDUFC1, NFAT5, NFE2L2, NFIX, NHLRC2, NME1-NME2, NRP1, NSA2, NSUN2, NUFIP2, NUP155, NUP188, ODF2, OSBP, P4HB, PABPC1, PALS1, PAPSS2,
PARD3, PARK7, PCBP1, PDS5A, PDZD8, PGM1, PHF20, PHLDA1, PHLDB2, PHLPP1, PHLPP2, PKM, PKP4, PLEC, PLXND1, PM20D2, PNN, PODXL, POLR1B, PPP1R10, PPP1R2, PPP1R9B, PPP4R3A, PRDX4, PRKD3,
PRKDC, PRMT5, PRPF40A, PRRC2A, PRRC2C, PSIP1, PSMB1, PSMB3, PSMD11, PSMD2, PTPN3, PTPRK, PUM1, PXN, QSER1, R3HDM1, RAD21, RAN, RAPGEF2, RBBP6, RBM25, RETREG1, REV1, RFXAP, RLF,
RMDN3, RNF11, RNF168, RNF25, RPA1, RPL13, RPL14, RPL4, RPS6KA5, RPS6KB1, RREB1, RSBN1, RUVBL1, S100A10, SAP18, SCAMP3, SENP6, SETD2, SETD5, SF3B1, SF3B2, SH3KBP1, SKI, SLC35F2, SLC38A2,
SMARCA2, SMARCA4, SMC1A, SMG1, SNTB2, SOD1, SPTBN1, SPTY2D1, SRGAP2, SRRM1, SRSF1, SS18, SSBP3, SSH2, STRN, SUB1, SUN1, SUPT16H, SYNE2, TACC1, TAF4, TAF6, TARDBP, TARS1, TBL1XR1,
TCERG1, TEAD2, TEX2, TFG, TFRC, THRAP3, TIMM8A, TIMM8B, TMEM54, TMOD3, TMTC3, TNPO1, TNPO3, TNRC6B, TOP1, TP53BP1, TPI1, TPM4, TPT1, TRAPPC8, TRIM2, TRIP10, TRIP12, TRPC4AP, TSPAN17,
TSR1, TTC17, TTN, TULP4, TXLNA, UBAP2L, UBN2, UBQLN1, UBQLN2, UBR4, UBR5, UQCRC1, USO1, USP24, USP32, USP37, VEGFA, VEZT, VPS13D, VPS33B, WFS1, XRCC5, YTHDC1, YWHAE, YWHAQ,
ZBED6, ZBTB34, ZC3H12C, ZC3H7B, ZFHX3, ZFP36L1, ZFP36L2, ZFR, ZMYND8, ZNF292, ZNF609, ZYG11B

Targets supported by PAR-CLIP (1594):
MTERF3 PRPF4 LRRC8B B3GNT2 DNMT1 COL6A2 AARS2 RIMOC1 SAE1 GALNS YARS1 AP1S3 FNDC3A RAI1 ADRM1 RBMS2 GANAB NUCB1 ZCCHC24 DNAJC15 CLSTN1 SSRP1 PGP DCBLD2 ABHD5
AUNIP EEF1B2 MRPS5 CPSF7 SIX4 ZFP91 BCL2L11 BTG2 LSM14A OTULIN CLASP1 TRMT10C ACACA SREK1 E2F3 PRCP RARB IGF2BP3 KLF4 BTG1 ERLEC1 HDGFL2 KMT2D JADE2 DENND5B
SEL1L3 SLC39A7 APBB2 SMARCAL1 BCL9L MEX3C AHNAK TNFAIP1 PSMD9 MARVELD3 KAT5 B4GALNT1 NMT1 SCML2 JAK1 MGME1 LTAP1 FKBP14 HGS PSMC3IP TRAF5 H2AC12 RAB11FIP1 RRP12 MYO5B
INPPL1 DNAJC13 ZC3H14 MAP4K5 DUS1L ZIC5 PAF1 KIFC1 IFT38 ZNF146 GCN1 TSN TAF5 RAB3A ADK ZBTB37 SRRM2 PRCC RNF43 PPP1R37 ACE NBEAL2 ACTL6B TUBGCP4 TNKS
SLC35A5 RNF26 RPS16 MEA1 WIPF2 MAF1 ASXL2 SFPQ ZNF792 ZNF714 MARK2 NUP85 TRAPPC1 E2F1 WRN SETDB1 NSD3 KIAA1671 FRAT2 SH2D4A LONP1 ZNF804A CTNNA1 SMPDL3B NUDC
EFTUD2 NARS1 HTATSF1 PARP14 SPR ELOA SIX5 TACC3 CTBP1 SLU7 AZIN1 SLC38A1 MT-ND3 DCP1A SGSM3 SLC4A7 H1-4 TM9SF4 RPL38 SCARB1 GJC1 CDC37L1 DDIT4 SAP130 SPOPL
RC3H2 BIRC6 UTP3 TUBB STMP1 ARL6IP5 H2BC5 SRSF11 EMSY RPS25 BRD3 CEP295 VARS1 NFIL3 KLHDC2 SLC4A2 TOM1L1 CDC37 ZBED5 SETD1B ZNF778 KIAA1586 ANP32A ABL2 NOM1
PDLIM1 TUBA1C ZNF92 SPCS3 CKB NKAP RFFL UNC119B MLKL PCNX3 CDK5RAP1 JADE1 CCNH ILF3 TPX2 CHMP4C DROSHA RALGAPB MAP3K19 TERF2 NAT10 TM9SF2 BCR ST3GAL4 PIP5K1A
CDK6 CTNNB1 CYP26B1 CDC40 DNAJB1 ISOC2 TBC1D15 ODC1 RAPGEF1 ARPC3 POLE3 PPP5C NMD3 ITGA2 RPL39 CCT8 MOB1A GPC6 ACTB RPS9 ZNF407 KIF11 GPATCH8 SSX2IP POMK
WARS1 STX1B DZIP1L CHD5 ITPRID2 JMY CNIH1 WDHD1 PDS5B CACTIN BRD9 TSKU ZSWIM1 KANSL1 EFNA3 AP1S1 PEDS1 SEC23B PIEZO1 GPI STK38L FOXC1 QKI GTF3C4 PCSK5
SLC7A1 PSMD12 CDKN1B TGFB1 NDUFB3 TTC4 DDX54 EPPK1 ZGPAT TBC1D16 RGS10 SPTBN2 CAMTA2 MBOAT7 HMMR AP2S1 HIVEP3 TFDP2 ORC1 SLC2A1 TJP3 MTSS2 FOXR2 DSG2 GTF2E2
KIF15 HLA-B WIZ KPNA6 UBR7 TNFRSF10D SZRD1 YOD1 KLHL11 CHML TCF3 EIF3B VPS37A TNRC18 SLC60A2 WDR82 DYNLT3 AMOTL1 NKX2-3 SRCAP CD9 CLTA COPRS MLLT1 ITGA10
OSER1 YWHAH UBE2H YTHDF1 ZFP36 DHX9 FEZ2 BCAR3 AQR FKTN PTPN11 GGA2 NEBL DIP2C LDLR NOP14 RPLP1 RBM15B CERCAM HSPA4L HNRNPL ZNF503 FNIP1 POLG GARRE1
MORF4L2 NHS MAGOH WRAP73 CTR9 DAZAP2 TNRC6C MED12 ANAPC5 H2AC11 TRMT1 BLTP3A GTF3C1 RBFOX2 DDX49 WWC1 ANP32E GNPDA2 ARHGAP1 GALNT5 IKBKB DNTTIP1 CCNG2 MCAT TOR1AIP1
DGCR2 YY1 CTPS1 FNBP4 DENND5A CLIP2 CLPTM1 BRD2 HAUS3 CSDE1 CKMT2 CEBPG PRPF18 USP7 PALM MOB3A RFWD3 VEPH1 UBAP1 TOP3A SCRIB FLNC S100A6 OPTN CMIP
MAD1L1 PPP1R15A MED26 ARCN1 FN1 PSMA7 PDP1 PDE8A ZKSCAN1 ZNF480 PITPNM1 AP1B1 DNAJC27 NAA10 MDH2 ATP5F1D FAM117A MLEC PDCD11 H3-3B PDP2 NF2 BLTP1 MTDH FARP2
SREK1IP1 PSMC5 EIF4ENIF1 TLN1 ETV3 DRAP1 NDUFB9 MFAP3L FOXRED2 C1orf21 TAF11 MAL2 MSANTD4 LYSMD3 ZC3H4 METAP2 RARS2 SPTLC2 MAP3K9 CCDC9B ZNF574 PFDN4 CALU DYNC2I2 RBM17
SACS CUX1 CCT3 CHRD NDUFV2 LIPE SF1 BIRC2 CNOT7 SART3 FGFR1OP2 RNF20 ZFHX4 UBE2Z UBN1 EGR1 ZNF207 COASY KRT18 BTN3A1 MCL1 TRIAP1 TMA7 ATF4 RCBTB1
CNDP2 FUNDC1 ZSWIM4 C5orf46 GPAT3 ANP32B CCNK NEK8 POR MRPL21 FAAP20 WIPI2 CLUH FKBP5 KIF3A ELK1 FAF2 BIVM-ERCC5 UBE2O KIF23 HOXB4 PELP1 ECH1 INVS NR2C2
LCORL AHDC1 FLII MON1A H3-5 MEF2A PKN1 E2F2 APP HEBP2 MYNN SARS1 EZR BAG6 PNO1 LARP6 MEF2D SMAD4 HMGA2 ATP5PD PCNX1 NRARP EIF4A1 HECTD4 INO80
NIP7 KPNB1 DDX23 TOPORS SRSF7 CAMLG HMGXB3 ARHGEF12 CHD3 CYFIP1 ABL1 CHMP2A PLK1 ADGRG1 TPM2 CERK LRRC59 MORC3 NEK1 CTSL SSR1 NIN CYB5R3 SON MARCHF4
KRT19 PTK2 PDIA4 ACSL3 ZC3HAV1 ARHGAP21 CLINT1 ARAP3 CCDC86 PSMD7 RANBP9 N4BP2 TADA3 VCF1 RPL28 ZNF12 ZBTB10 ENSG00000284292 PHAF1 ZCCHC14 MLF2 PCNA CCT7 OSBPL1A PUS1
LSM3 SEC61A2 MYCBP2 MIDEAS ABCF1 LGALSL ANXA3 ITSN2 MAFF MCM10 EXO1 NBR1 HIC2 RSF1 NRBP2 SEC24A IFIT5 FHIP1B DDB2 IL10RB APLP2 ZNF639 UHRF1 INTS14 BRD4
SRSF10 RBM12B TNPO2 AKT3 KDM6A RNF126 PRKCA PCBP2 RNF169 ZC3H13 NSRP1 CDK1 TTLL12 GID8 CCDC85B SMARCC1 TRA2B NOL6 DHRSX SLC4A1AP PCMTD2 GNL3 MRPS7 PIP4K2A TXNRD1
APLP1 MRPS10 ASZ1 SELENOW LMNB2 POLR3C POLDIP2 AZI2 HELZ2 YWHAG ZKSCAN2 RRM2 DHCR7 C2orf68 HSPA9 NDUFV1 PTGR1 GTF3A RHOV RPL35 CTDSPL2 TEAD1 SCYL1 ESPN ZNRF3
MT-CYB PLCXD2 MT-ATP6 HSP90AA1 TAF1A PHF10 DCTD MTOR PKP2 TWNK CCDC137 GRK2 NETO2 SERPINE2 HSPG2 KBTBD6 SLC16A3 FMN1 PRR12 PALM2AKAP2 SPATA2 ZNF263 OBI1 UBA2 DPH1
CALD1 RANBP3 RAP1GDS1 ARL5B SNRNP40 ABHD15 PPP2R1A DAZAP1 TACC2 PRPF8 DNAJA4 WDR1 PRPF31 CLDN11 RNF10 RC3H1 TMEM86B ANKRD11 TSC1 OPA3 CD44 ERGIC3 MYH10 HS6ST2 SMARCA5
ZZZ3 EXOC6B CACHD1 PALLD ATN1 ACTG1 ZNF827 ZFAND1 ZCCHC2 GNA11 TMED5 BAZ1B ADD2 DDX27 PBDC1 MAP3K20 ICE1 CNBP PTMA KCTD20 SEPTIN9 CALR MID1IP1 PELI1 RAB7A
PRPF3 EPHA2 KCTD15 BAZ2B MELK ATP6V1E1 DYNC1H1 ID1 ANXA6 P3H4 ATXN2L EDC4 PHB2 TRAF4 PSMB6 GFER PTCD1 STK40 MRPL42 MECP2 ATP6V1C1 HRH1 TXNL1 EIF3C RPL26
RPRD1B UBA1 TMEM167A FBXW2 EPG5 CD151 E2F4 GRPEL1 NKIRAS2 LRRC41 TMSB10 RWDD2B AJUBA FIBP NSD2 ULK1 UFC1 VPS11 DAG1 TCF4 GTSE1 ACTN4 XRCC3 HNRNPUL2 PNISR
RBM38 GUCY1B1 SRF LPP TXLNG SLC25A44 DRC5 SNAPC1 CSNK1G1 APPL1 PLXNB2 IP6K2 RAB3GAP1 RNF138 POLDIP3 NFYA ZNF695 MKRN1 MAFG LAMC1 TRIL TBK1 RB1 ARHGAP35 PLCB3
MAEA LTBR RBM39 EIF2S1 LMTK2 RALBP1 EIF4B HCFC1 JPH1 EPRS1 PURA MAP2K3 CDR2 PDCL3 NCOA6 NOC2L PPP1CA FEM1A USP2 RASSF3 MAPKAPK3 NYAP1 AMFR HNRNPAB GINS3
GADD45B PPIE ATXN1 ANKRD17 UBTF GDI1 R3HCC1 ASPH GNL2 VKORC1L1 IFRD2 PTOV1 RPL27A CDCA5 TBCA CDH3 COQ8A FBRS PGD RHOA EMILIN2 NEK10 MYO1B SSH1 DDX24
ICAM5 ETF1 CUL1 KIAA0930 SOCS7 RAD23B STRAP PSTPIP2 GIT1 FEM1B MCM8 GRSF1 SAR1B RSPRY1 SLBP HERPUD1 FOXK1 PA2G4 EIF3H NUMA1 SRI LATS1 H2BC12L FGFRL1 ZNF217
SNX18 GGA3 IFI44L CNST CBX5 SYMPK EIF2S3 SEZ6 STAU1 MTCL2 RIPK1 BARD1 CTCF ARHGEF18 SETD3 WDR74 PHF8 GPATCH2 ARID1A CRABP2 PKP3 PREP HDAC2 CRCP DNMBP
NUMB UNG PATL1 PRDX3 DUSP5 THAP1 MNT SCAP DDX39A ACVR2B UBE2Q1 AIMP1 PARP1 ZBTB6 SINHCAF DCAF13 GCC1 MAP2K1 GPBP1L1 STC2 RASSF8 PPL CCNF GABRQ M6PR
PMAIP1 CHD1L SLC25A32 SNCG TRIM59 FRAT1 FCF1 TMUB2 EEF2K TTBK2 BAIAP2L1 MAK16 STK11 PFDN1 KDELR2 BYSL THOC5 EPOP NACC1 CYP2C19 SOWAHC FLVCR1 METTL13 CHIC1 LMAN2
GOLGA3 DVL1 PEX3 NPAT FLOT1 RANBP10 PAK4 PRNP USP8 NUP62 PSMD6 TOMM70 CAD HSPA5 NFIC LAMB2 RAB6B CSMD1 TSLIG2 NUP50 CSNK2A3 EWSR1 MYO1E ALDH18A1 NSMCE3
MORC2 PLOD2 THOC6 ZNF24 MISP EHMT2 ABHD17B GLT8D1 ITGB4 SF3A1 PKN2 FTSJ3 HERC3 DAB2IP SEC16A ACAP2 RPS20 CLSPN OGFOD3 PUM2 PACSIN2 GPS1 MAP4K4 SLCO4A1 OTUD7B
ABHD13 MEGF10 RNF215 IGF2R ELF3 CARM1 MCM2 TMEM248 PKP1 DAXX STRN3 CYREN KCMF1 ATP5ME UBE2I TENT5A RBM10 GTF2F1 ZNF551 HERC6 IRF2BP2 ABR TLE3 PREX1 HMGB2
CCDC124 COX5B CREBBP SH3BP4 PTGES3 DGKZ MAX PTPRG ABCF3 TCOF1 USP1 SRP14 CERS2 CEP120 TRIB1 ZZEF1 AARS1 CMAS CAVIN1 ITM2C TOB2 RTRAF MADD CHD1 CAPRIN2
ENO1 SMTN VPS4B PDGFB PRPF6 CXXC1 UQCRB CTIF HELLS CAMSAP3 SF3B6 SFSWAP NDUFB10 RPL3 SEM1 BOD1L1 OTX1 NECTIN1 DNAJC14 AKAP13 LPL CD2AP TALDO1 TASOR2 PRKCSH
CNOT12 USP19 PYGB HARS2 COX7A2L MSANTD7 RPTOR GTF2A1 EIF1B ATP6V1H CHAF1A SLFN11 PTPN2 HNRNPUL1 NCOA5 ABT1 RANBP1 AP3D1 KIF1C PIP5K1C RPA2 TUFM OPN3 C6orf89 SART1
ARPC4 ZNF469 SEPTIN2 MYO5A CASP8AP2 ABCF2 MRPL50 ZBTB38 SPTLC1 ARHGAP17 TDRD3 SLC25A17 ABLIM1 COPS3 CCDC12 TRIM56 TBC1D13 TMCO1 LRRC8D MRPL44 GNA12 IFNAR1 ZNF107 MIER1 CSNK2A1
C17orf58 BICD2 SP3 KCTD2 PLAG1 ARMC8 DDX42 KNSTRN SRGN GTPBP10 BSG CALCOCO2 SACK1F HNRNPU AMBRA1 STAT3 RPL41 MFF TJP1 AGRN PIM1 MAP2K7 UNC13B IRF6 RAP2B
TSLIG3A DMXL2 CAMK2D PTGFRN DLST CREBRF CEP63 STON2 AKAP12 NOL10 IL2 SCD SDAD1 SQSTM1 VPS26A PROCR SLC39A14 BRI3 EIF4EBP2 ZC3H18 LIMA1 ARHGDIA MAP3K11 MED11 DNAJC3
GFM1 JCAD CBL EMC1 CASZ1 PPP4R2 NUP88 SH3GL1 RAD9A TXNDC12 RNF213 PDAP1 DCUN1D4 ADAR SF3A3 MYH1 LGR4 CCT5 MAN2A2 DCAF16 CRTAP SLC35E2B ANKLE2 RPL23 SLC25A20
DICER1 FURIN GARS1 CBX6 RABL6 CACNB3 BMI1 ZNF367 PES1 MICOS10 MAPRE1 DDOST CYP1A2 ANXA1 CCNB1 SCO1 CDCA7L PATJ PSMD3 FOXJ2 STAG2 SNRNP70 SIK2 PSD3 TNXB
TTC39A LENG1 APEH SPART BZW2 MPHOSPH8 RANBP2 SOD2 TFAP4 STK35 YBX3 URB2 ARF3 THAP4 MRRF SSU72 HIST1H3B CRK LRRC56 TRAFD1 TUBB6 SEPTIN5 MRPL2 VAMP4 CMPK1
TMEM39B DAAM1 EAF1 POLR3D NKD1 BRMS1L LASP1 CDC73 ZNF410 TST SPEN GAA BTBD7 OTUD6B CHMP4B DDIT3 SREBF1 GLUL GBF1 ATF7IP ITPRIPL2 TAF9 COL18A1 RAC1 ACBD3
NUCLEOLIN NUDT5 BMS1 FOS CAPRIN1 MYLIP EEF1D TIMP1 AGAP3 IRF1 RABEP1 TGFBR1 PHF1 PGK1 ZDHHC8 CDC25B GGNBP2 B4GALT2 WDR26 PABIR1 SRPRA MRPS22 PLA2G12A SPATS2 MAP2K2
PEX26 AP3B1 PPP2R3A CAST ENAH PDE4B IRS2 DCAF6 RFK HDLBP GOLGA4 PLIN3 NBL1 KIF1B GPCPD1 RMI1 OXSR1 C5orf15 NFKB2 KIF18A KPNA2 MTPN FBLN1 ATP2A2 TMBIM6
LUZP1 EIF3G PPP1R15B DNAJC21 SLAIN2 STX3 EEA1 ENSG00000263020 UBC GPRC5A MTFR1L FAT4 BRWD1 MCM4 VCAN MED13 ZNF823 SNX27 UBE2C MARCO MINK1 TOMM5 SHTN1 MSH2 POLR3A
GAREM1 FOXRED1 TBCD PFDN2 TNKS2 RDH11 MFAP1 TSC22D1 SEC24C CDK11B PCYT1A TOMM6 THADA IER3 MARK4 MIS18BP1 INO80E HYOU1 TXNDC5 NR4A2 IRAK1 CREBZF KLF10 KPNA4 ZNF830
SRPK2 TMX1 PIGT BATF3 STMN1 DOP1A CDK16 SOCS5 RCN1 NUSAP1 TCF20 PNMA1 MOGS FAM53C GTF2H2 WHAMM ISY1-RAB43 PABPN1 AP3S1 DCAF8 SAMD4B PTGES3L-AARSD1 TEAD3 ECHS1 C2CD3
NAP1L1 BAHD1 ZWILCH PSMC4 PLD3 CCDC127 ALKBH4 COPS5 UTP20 FOCAD ZNFX1 KDM5A GAPDH EFCAB14 ABCC1 JUNB LARP4 NELFB DOC2B KIRREL1 C1orf52 SMIM15 ZBTB20 HMOX2 NRBP1
ZFAND5 ZBTB1 JADE3 NAA40 THSD1 LSG1 VAMP7 PPIB ARNT VPS4A RNMT RAB5IF MICALL1 NEK2 CHD4 MCOLN2 BAG3 NEURL4 XRCC2 FBXL14 ESRP2 ATL3 CEP170B ERLIN1 MCM3AP
RASAL2 ABRACL CDC23 GLIS3 ENTPD6 MGST3 PTPN1 KDM1A CHTOP CFL1 TSC2 EIF3A NFATC2IP NOSIP GPX8 TTC33 CIC MYO9B TMED7-TICAM2 DTX3L NISCH GRAMD1B NOP56 LINGO1 UBQLN4
COX7C NOLC1 NES WDR59 HIPK1 UPF2 TIMELESS KREMEN1 ZNF462 DIDO1 ISCU VMP1 USP10 UGT2B4 TNIK TET3 PPM1G ONECUT2 MTUS1 GOT1 MLXIP CARS1 CORO1B DNAAF5 POLR1A
ARPC5 TMEM222 CCN1 ATP6AP1 ZNF230 FTL NCAPH2 MYL6 ZNF75A ENOX1 NEK4 CDH2 NPNT STARD4 ABCE1 ZCCHC3 ZMAT2 EFNB1 SHANK3 MT-CO2 VTI1B USF2 LAMA4 PIK3R2 IGF2BP2
PSME3IP1 OASL RAB5C ZNF608 CHD2 MYCL TAF1D HOXB6 BZW1 PRELID3B SMC3 TTK DRC11 MED21 ZBTB39 RLIM GRB2 BRD8 ANXA7 GLRA2 C19orf67 ITPK1 USP39 RACK1 FER1L5
RNF217 MLXIPL RNF187 ZNF703 EFHD2 ACOT9 TERF1 SDE2 AGO1 DRC4 KLHDC10 KRI1 OSBPL3 DUSP6 AKAP17A IL1B RANGAP1 USP54 USP34 MXI1 PTPRF ZNF646 ARHGAP12 MCRS1 UBE2D1
CCPG1 SAMD8 JUN HARS1 SMG5 BBS4 HNRNPA2B1 YAP1 SIPA1L1 ATP5MF PARD6B XPO1 NDUFC2 SIPA1L2 SH3RF1 MCM7 FHIP1A SEPTIN11 CCDC85C SNU13 ATP5PB NUP98 RTN4 PEX19 VASP
HSPA13 INTS1 LMNA CXCL8 R3HCC1L FUT8 TUBB4B NIBAN2 SMC2 RAB35 CEP104 GORASP1 TRIM38 NME1 MTBP MGAT4B SELENOI IRS1 XRCC6

microRNA: hsa-miR-30d-3p
